Organism: Homo sapiens
Source: Probes & Drugs

Targets (9):
- FTL (ferritin light chain): biochemical pActivity 4.95
- HTT (huntingtin): biochemical pActivity 4.45
- NPSR1 (neuropeptide S receptor 1): biochemical pActivity 5.6
- CYP1A2 (cytochrome P450 family 1 subfamily A member 2): biochemical pActivity 4.95
- CYP3A4 (cytochrome P450 family 3 subfamily A member 4): biochemical pActivity 5.8
- MAPT (microtubule associated protein tau): biochemical pActivity 4.95
- CYP2C9 (cytochrome P450 family 2 subfamily C member 9): biochemical pActivity 5.4
- CYP2C19 (cytochrome P450 family 2 subfamily C member 19): biochemical pActivity 4.95
- CYP2D6 (cytochrome P450 family 2 subfamily D member 6 (gene/pseudogene)): biochemical pActivity 5.05

Compound: PD228360
